Organism: Homo sapiens
Source: Harmonizome dataset HMDB Metabolites of Enzymes
Set type: metabolite
Association: protein-metabolite associations by manual literature curation
Measurement: association by literature curation

Genes (34):
APOA1, APOA4, APOA5, APOB, APOC3, APOE, CD36, CEL, CES1, CETP, CPT1A, CPT1B, CPT2, DGAT1, DGAT2, LIPA, LIPC, LIPE, LIPF, LIPG, LPL, MGLL, MOGAT1, MOGAT2, MOGAT3,
MTTP, P4HB, PLB1, PNLIP, PNLIPRP1, PNLIPRP2, PNPLA3, PNPLA4, SLC27A1

Gene list: TG(14:1(9Z)/18:3(9Z,12Z,15Z)/22:4(7Z,10Z,13Z,16Z))
Link: http://www.hmdb.ca/metabolites/HMDB48267
